Organism: Drosophila melanogaster
Source: Gene Ontology annotations
Aspect: biological process
Evidence codes: IEA electronic annotation

Genes annotated directly (1):
- zip (zipper): involved in, IEA

Further genes annotated to more specific terms (18):
- bsk (basket)
- emc (extra macrochaetae)
- dome (domeless)
- Rho1 (Rho1)
- puc (puckered)
- Myo61F (Myosin 61F)
- Moe (Moesin)
- drn (doctor no)
- upd1 (unpaired 1)
- shg (shotgun)
- hop (hopscotch)
- dtr (defective transmitter release)
- Rac1 (Rac1)
- CG7568 (uncharacterized protein)
- Ccdc39 (Coiled-coil domain containing protein 39)
- Stat92E (Signal-transducer and activator of transcription protein at 92E)
- Myo31DF (Myosin 31DF)
- tin (tinman)

GO term: left/right pattern formation
The pattern specification process that results in the subdivision of the left/right axis in space to define an area or volume in which specific patterns of cell differentiation will take place or in which cells interpret a specific environment.
Identifier: GO:0060972
Parent terms: is a regionalization
Child terms with annotated genes: determination of left/right symmetry (18); left/right axis specification (1)
